# Cardiac Remodeling

Organism: Homo sapiens
Source: miEAA, TAM Function precursor

microRNAs (9):
hsa-mir-122, hsa-mir-146a, hsa-mir-17, hsa-mir-184, hsa-mir-208b, hsa-mir-21, hsa-mir-22, hsa-mir-222, hsa-mir-34a
